Transcription factor: ZNF250 (zinc finger protein 250)
Species: Homo sapiens
Database: ChEA3 tissue library, breast
Content: genes co-expressed with the factor in samples of this tissue

Co-expressed genes (300):
ZNF623, ZNF124, ZNF765, ZNF891, TYW5, CCDC125, MTO1, ZNF483, ZNF562, SCAI, RP11-307A17.2, ZNF850, LRIG2, THAP6, ZNF829, ZNF714, TMEM67, ZNF519, ACBD7, HINFP, ALG11, ZNF430, CA5A, SLC4A5, ZNF772,
ZFP14, PUS7L, ZNF383, ZFP30, C2CD3, TMEM192, ZNF619, DHODH, ZNF566, RP11-111M22.2, LINC02210, ZNF100, FAM47E, TMEM236, AC136289.1, ZNF141, GALR1, ABRAXAS1, SLC35E3, ZNF670-ZNF695, FGF13, ZNF8, MCF2L2, ZNF793, UNC80,
ZNF674, MEIOC, ZNF283, DZIP3, IFT38, CYP3A5, TOGARAM2, TMC2, CSPG4P12, SULT1C5P, PAPOLG, SMIM31, OLA1P3, CYB5R4, DNAL1, WDPCP, ZNF549, MORN3, C2orf81, ASB3, MAPKAPK5, XRCC2, SHPRH, ACOT11, AFG2A,
CTD-2245F17.3, TMEM212, TVP23C, ZNF429, MTRFR, METTL2B, GSG1, RP11-10O17.1, RP11-455G16.1, ZNF28, RANBP17, ZNF791, UTS2B, GABPB2, ZNF766, ZNF397, ZNF480, KLRD1, CA5B, RP11-169L17.3, RPS6KA5, ZNF440, PCDHA4, ZNF506, ZNF708,
GSTO2, TOR1AIP2, AP4S1, LYRM7, CYB5R5, TIGD1, FAM221A, STK33, EYS, RP11-308D16.2, ZNF713, HELB, RP11-252A24.2, ZNF445, XPNPEP3, ZKSCAN3, TBC1D32, PPP5D1P, IZUMO1, CDKL5, AC008072.1, TPM3P9, ZNF736, ZNF347, SAG,
SULT1B1, TMEM116, NMNAT1, C5AR2, USP37, ZBTB37, ORC4, RP11-153M7.3, CCDC90B, SLFN12L, PPIP5K2, INTS6, STK3, CCDC122, ZNF568, LINC00680, ABHD18, ZNF321P, ZNF252P, DPY19L2P2, TEX9, RASEF, RP11-74M13.4, CYSLTR1, INTU,
CATSPERG, TSSC2, CATSPER2, ZNF726, LCLAT1, AL023806.1, ZNF345, AGO3, ASPA, DLEU1, BMPR1A, CFAP69, FRK, RP11-551L14.4, DRAXIN, WDR17, TTC34, ZNF669, ATXN3, TCF23, ANKRD36BP2, ZNF225, GADL1, PAAF1, CFAP54,
TCEANC2, ZRANB3, ZNF280D, ZNF605, MCM9, ZNF471, ZNF253, ZNF493, UNC13C, SLC26A8, KCNV1, MYLK3, ZNF564, ZNF490, ZNF268, VPS13B, CCDC30, ZNF774, NOPCHAP1, CFAP221, CTD-2554C21.2, IGFL4, C4orf36, CATSPERB, ZNF675,
GPALPP1, ZNF7, SNX29P2, C4BPB, ZBTB25, MMS22L, NANOG, SLC71A3P, DCDC1, ERVW-1, EFCAB11, HLA-L, TMEM266, CNKSR3, CHRNA7, RP11-453N18.1, ADAM32, RP11-484L7.2, GTPBP10, KIR3DX1, TSLIG3C, GYG2P1, PGBD2, KPNA5, MTPAP,
CRYBB2P1, PIGP, MPLKIP, RNF115, CLN5, CTCFL, MIPOL1, ZNF724, HYKK, PATE4, RP11-44F14.1, MRPL42, MGA, ATP6V0A2, ZBTB8B, RNF125, RP11-286N22.8, TPH2, CFAP92, NPAP1, RPAP2, POLR1HASP, CCDC169, YIPF4, MORC4,
CCDC144A, PSPN, RAD51D, ZNF780A, RGPD5, ZNF789, ZNF85, AP006285.1, AP006285.2, LRRC57, ZNF200, ATP10B, FUT1, COL28A1, NPAP1P3, METTL6, CACNB4, SMAD2, SEC14L6, AC156455.2, ZNF442, RGR, UQCRHL, CHST6, ASTN2,
SMIM8, INSL6, ZNF37A, GVQW1, SLC36A2, ARSG, WDR31, FAM228B, FBXO22, NOS1, EFCAB3, ODF2L, GTF2IRD2, GTF2IP7, MED9, SERPINA10, DACT3, INIP, FAM153B, AKAP5, HTN1, MRPS5, TAF8, C2orf92, KCTD18
